# positive regulation of oocyte maturation (GO:1900195)

Organism: Caenorhabditis elegans
Source: WormEnrichr library Coexpression Predicted GO Biological Process 2018
Set type: genes predicted for the term from their co-expression with genes already linked to it

Genes (185):
marc-3, zfp-2, sms-1, sqv-5, zipt-7.1, gna-2, upp-1, par-5, usp-46, ptr-2, mrp-4, cee-1, rnp-8, C36A4.4, ooc-3, bath-42, abi-1, mex-6, cgh-1, eif-2A, C55B6.1, mel-26, ran-3, mtm-6, usip-1,
mogs-1, vha-7, tbp-1, hop-1, T05H10.1, zif-1, dkf-2, ctns-1, unc-25, sqv-1, puf-3, kin-4, ZK973.1, mek-1, C04B4.2, dab-1, meg-2, daf-37, gon-14, pgm-3, pak-2, sel-11, daz-1, zwl-1, him-3,
cup-5, mre-11, ikke-1, cdc-48.1, tdc-1, cyb-2.2, slfl-5, sun-1, ufd-3, gpd-1, pgap-1, F13H10.3, uba-1, szy-4, zipt-11, K12D12.5, orc-1, inx-14, puf-5, nos-1, tbc-2, pigv-1, rcor-1, dhhc-3, rpt-1,
cyb-2.1, lin-45, mec-10, rpn-8, ZK524.4, ehbp-1, nish-1, skn-1, rde-3, ima-2, mans-4, wee-1.3, pie-1, npp-9, imp-3, ptp-2, app-1, ZC266.1, atx-3, hxk-1, swah-1, tyra-3, cdc-25.1, rpn-9, pzf-1,
nasp-2, edc-3, ric-7, C47E12.2, spn-4, npr-17, mrp-7, F52B5.2, mes-1, rpn-5, gen-1, hpr-17, zyg-11, hrpk-1, cec-10, mex-5, sqv-7, ima-1, cpna-3, mom-2, hrdl-1, cpb-3, czw-1, erl-1, inx-22,
rpt-2, npp-22, B0041.5, sel-10, snet-1, snpc-1.2, pup-2, cert-1, cgt-3, plin-1, vacl-14, spsb-2, kin-18, pfn-1, usp28, srdf-3, aka-1, rilp-1, gld-3, mex-1, daf-18, meg-1, num-1, sip-1, paqr-1,
acl-3, cpg-1, meg-3, gpd-4, ifet-1, ntl-2.2, pos-1, C01F1.6, spr-2, fsn-1, meg-4, vps-26, puf-6, egl-6, C17G10.1, gla-3, cyld-1, glp-1, dagl-2, patr-1, adm-4, T09F3.2, cdc-7, gly-20, ari-1.4,
T12C9.7, dvc-1, air-1, mig-5, pash-1, eri-1, drp-1, pyk-1, rml-1, rbg-3
